Regulator: KDM4B (lysine demethylase 4B)
Species: Homo sapiens
Database: RegNetwork

Targets (6):
AR, WEE1, ESR1, CCNA1, CCND1, MED10
